# Somite, Gastruloids

Organism: Mus musculus
Source: singleCellBase
Tissue: Gastruloids

Markers, PMID 32076263 (2):
- Aldh1a2 (aldehyde dehydrogenase family 1, subfamily A2)
- Uncx (UNC homeobox)

Papers: Single-cell and spatial transcriptomics reveal somitogenesis in gastruloids
